GO term: trans-synaptic signaling
Species: Drosophila melanogaster
Database: Gene Ontology annotations
Description: Cell-cell signaling in either direction across the synaptic cleft.
Identifier: GO:0099537
Parent terms: is a synaptic signaling
Child terms with annotated genes: anterograde trans-synaptic signaling (213); retrograde trans-synaptic signaling (6); trans-synaptic signaling via exosome (1); trans-synaptic signaling by neuropeptide (1)
Aspect: biological process
Evidence codes: IDA direct assay; IMP mutant phenotype

Genes annotated directly (1):
- wls (wntless): involved in, IDA (occurs in neuromuscular junction) PMID:19837038; IMP (occurs in neuromuscular junction) PMID:19837038

Further genes annotated to more specific terms (219):
DCTN1-p150, Ten-a, unc-13-4A, CG5541, Syx16, Rab3-GEF, ric8a, Frq1, ChAT, Cdc42, Sec5, Rbp, Letm1, Tbce, GluRIIB, CaMKII, Rep, cpo, Alk, CG6927, DAT, Arf1, Syx1A, nonC, nAChRbeta2,
nSyb, AdoR, Syn, alpha-Spec, Sytalpha, 5-HT1A, Cep89, ort, dtr, nAChRalpha7, Slob, Ir76b, nAChRalpha4, Sec10, svp, sky, Ten-m, Snapin, brp, Pka-R1, nAChRbeta1, 5-HT7, Grik, nAChRalpha5, stmA,
Cadps, Nlg1, myd, Ipp, Arl2, Sec8, pHCl-2, CG8916, comt, inc, Rop, Blos1, 5-HT1B, dnc, Acsl, alka, Dop1R2, apt, GluRIIA, Csas, 5-HT2A, mAChR-B, CanB2, Upf2, stnB,
KaiR1D, 5-HT2B, Nlg4, CG11155, nAChRalpha1, Ent2, Rph, Rdl, cpx, Syt4, cac, stj, Snap24, Sytbeta, VGlut, Galphas, tkv, Grd, stac, Syngr, Pgk, CDase, Nmdar1, Cul3, Sec6,
cv-c, mAChR-A, pum, SERCA, nAChRalpha2, Sap47, Pink1, Shal, Frq2, Snap25, Gdi, sesB, Esyt2, CanB, Dop1R1, Eaat1, ple, Ace, Dys, HisCl1, Smu1, DopEcR, Rab3, Srpk79D, HDAC6,
VGAT, mfr, wrd, Smn, RhoGAP92B, dlg1, Pef, Ir75d, DCAF12, unc-13, be, Exo84, pHCl-1, Arl8, gsb, mth, X11Lbeta, Rab3-GAP, Nmdar2, shi, CG13531, beta-Spec, GluRIIC, Syx18, rogdi,
Nrx-1, Syt1, Ir64a, Hip14, fusl, gammaSnap2, Ir93a, lap, alphaSnap, VAChT, CG1909, nwk, Csp, rut, Nlg2, Lcch3, Syx4, beag, Mctp, Ekar, Syb, GluClalpha, Chc, GluRIA, Rab3GAP1,
GluRIID, SecCl, wit, Manf, Oamb, gammaSnap1, Snap29, Abl, Smg6, nej, Arl1, twf, Rim, CASK, nAChRalpha6, veli, nAChRbeta3, GluRIB, Syt7, Fife, NtR, GluRIIE, Vap33, Dop2R, Scamp,
Fsn, Nlg3, Ir21a, gbb, nAChRalpha3, RIC-3, Ir8a, clumsy, Nsf2, Arf6, Vps45, Shab, Neto, Exo70, Ir25a, Hsc70-4, Atpalpha, X11L, cdm
